Solute:inorganic Anion Antiporter Activity (GO:0005452)
Homo sapiens, Enrichr library GO Molecular Function 2026

Set type: genes annotated to a Gene Ontology molecular function
Resource: http://www.geneontology.org/

Genes (22):
CLCN7, SLC22A11, SLC22A6, SLC22A8, SLC25A14, SLC25A30, SLC26A1, SLC26A11, SLC26A2, SLC26A3, SLC26A4, SLC26A5, SLC26A6, SLC26A7, SLC26A8, SLC26A9, SLC4A1, SLC4A10, SLC4A2, SLC4A3, SLC4A8, SLC4A9
